Disease: congenital muscular dystrophy-dystroglycanopathy type A14
Species: Saccharomyces cerevisiae S288C
Database: Alliance of Genome Resources disease annotations
Description: A congenital muscular dystrophy-dystroglycanopathy type A that has material basis in homozygous or compound heterozygous mutation in in GMPPB on 3p21.31.
Identifier: DOID:0111233
Synonyms: congenital muscular dystrophy-dystroglycanopathy A14; congenital muscular dystrophy-dystroglycanopathy with brain and eye anomalies type A14; MDDGA14; muscular dystrophy-dystroglycanopathy (congenital with brain and eye anomalies), Type A, 14; Walker-Warburg syndrome or muscle-eye-brain disease, GMPPB-related
Parent terms: is a congenital muscular dystrophy-dystroglycanopathy type A
Evidence codes: IEA electronic annotation

Associated genes (1):
- PSA1 (mannose-1-phosphate guanylyltransferase): implicated via orthology, IEA based on GMPPB (Hsa)
